CLK3 IDG kinase ARCHS4 coexpression
Homo sapiens, Enrichr library ARCHS4 IDG Coexp

Set type: genes whose expression correlates most with the named gene across public RNA-seq samples
Resource: http://amp.pharm.mssm.edu/archs4

Genes (299):
AC004987.9 AC005077.14 AC130709.1 ACKR5 ACP4 ACSBG2 ACTL7A ACTL7B ACTRT2 ADAM6 AKAP4 AKNA AL121578.7 ANKMY1 ANKRD13D ANKRD30BP3 ANKRD53 AXDND1 BPIFA3 BRD2 BTBD19 C10orf120 C10orf62 C11orf42 C16orf78
C16orf82 C20orf141 C20orf173 C21orf140 C2CD3 C2orf78 C3orf22 CABS1 CALR3 CAPZA3 CBY2 CCDC125 CCDC185 CCDC188 CCDC196 CCDC54 CCDC63 CCDC9 CDK11A CFAP144P1 CFLAR CHD2 CIMAP1D CLK2P1 CLN5
CPAP CRISP2 CST13P CTA-246H3.8 CTAGE1 CTB-134H23.2 CTD-2008P7.6 CYB5R4 DNAJB8 DNAJC4 DNHD1 DRICH1 DUSP21 EIF4BP8 ELOA2 ENAM EPB42 EVX2 FAM153A FAM153B FAM186A FAM187B FAM238B FBRS FBXO39
FCN1 FNDC8 FSCB GARIN1B GARIN2 GARIN3 GARIN4 GARIN5B GARIN6 GIGYF2 GOLGA2P6 GOLGA6B GOLGA6C GOLGA6D GOLGA6L10 GOLGA6L17P GOLGA6L2 GOLGA6L22 GOLGA6L3P GOLGA6L5P GOLGA6L6 GOLGA6L7 GOLGA8F GOLGA8G GOLGA8K
GOLGA8O GOLGA8T GTF2IP12 GTF2IP13 GTSF1L H1-7 H1-9P HLA-F HLA-V HOMER2P1 HOMER2P2 HSFY1P1 HSFY2 HSPA1L IQCF4P KIF2B KMT2D LELP1 LENG8 LMBR1L LMNTD2 LOXHD1 LPIN1 LRCH4 LRRC37A11P
LRRC37A3 LRRC37A4P LRRC37A6P LRRC37A9P LRRC74A LRTM3 MEIOC MROH5 MROH7 MS4A14 MYH7B NADSYN1 NPIPB4 NSUN4 NT5DC4 ODF1 OR11K1P OR2H1 OR7E101P PARP15 PCSK4 PHF1 PHF12 PHOSPHO1 PLEKHM1P1
POLR1HASP POLR2J3 POU2AF1 PPP1R2C PRM1 PRM2 PRM3 PROCA1 PRR30 PRSS37 PRSS58 RAD21L1 RANBP10 RARA RASEF RGPD3 RILPL2 RNF133 RNF148 RNF151 RP11-100G15.12 RP11-1023L17.2 RP11-104H15.12 RP11-114H24.2 RP11-124L9.2
RP11-1379J22.7 RP11-160C18.2 RP11-206L10.2 RP11-244K5.6 RP11-249L12.1 RP11-24M17.5 RP11-266L9.3 RP11-274B21.2 RP11-291L22.9 RP11-294C11.11 RP11-384K6.6 RP11-402G3.5 RP11-403F21.4 RP11-404K5.2 RP11-457D20.2 RP11-483E23.2 RP11-486O13.5 RP11-526D8.7 RP11-527L4.9 RP11-566K19.5 RP11-578F21.4 RP11-613H2.1 RP11-632K20.6 RP11-69H7.2 RP11-726G1.1
RP11-727F15.14 RP11-798K23.3 RP11-823P9.3 RP11-848G14.5 RP11-91K8.4 RP11-974F13.5 RP11-98J23.1 RP13-254B10.1 RP4-816N1.8 RP5-860F19.8 RREB1 SEPTIN4 SLC35G6 SLC6A10P SLFNL1 SMCP SMCR8 SMKR1 SOX30 SPACA4 SPANXN2 SPANXN5 SPATA3 SPATA31A1 SPATA31A3
SPATA31C1 SPATA31C2 SPATA31D1 SPATA31D3 SPATA31D4 SPATA31D5P SPATA31E1 SPATA31F1 SPATA31F2P SPATA32 SPATC1 SPDYE10 SPEM1 SPEM2 SPPL2C SPZ1 SRRM5 STARD9 STPG3 SUMO1P1 SZT2 TBATA TBC1D26 TBC1D28 TBC1D29P
TBC1D3B TBC1D3D TBC1D3F TBC1D3G TBC1D3P1 TBC1D3P2 TEKT5 TEX38 TEX44 TEX55 TMCO5A TMCO5B TMEM191A TMEM191B TMEM191C TMEM31 TNP1 TNP2 TPD52L3 TPM3P9 TPPP2 TRIM17 TRIM42 TSKS TSPAN16
TSSK1B TSSK2 TSSK3 TSSK6 TTC34 TTC7A TTLL8 TUT7 TXNDC2 U51561.1 UBE2U UBL4B UBQLN3 UBQLNL VN1R32P WASH5P WTIP ZC3H11D ZDHHC19 ZFC3H1 ZMYND15 ZNF513 ZNF646 ZSWIM9
